microRNA set: AACGUCU
Species: Mus musculus
Database: miEAA, miRBase Seed family mature

microRNAs (1):
- mmu-miR-7234-3p
